microRNA set: EEF2
Species: Homo sapiens
Database: miEAA, NPInter mature

microRNAs (54):
hsa-miR-185-3p, hsa-miR-103a-2-5p, hsa-miR-371a-3p, hsa-miR-155-3p, hsa-miR-146a-3p, hsa-miR-193b-3p, hsa-miR-617, hsa-miR-4268, hsa-miR-875-3p, hsa-miR-589-3p, hsa-miR-493-5p, hsa-miR-370-3p, hsa-miR-205-5p, hsa-miR-183-3p, hsa-miR-488-3p, hsa-miR-1207-3p, hsa-miR-186-3p, hsa-miR-769-3p, hsa-miR-1281, hsa-miR-296-3p, hsa-miR-409-5p, hsa-miR-4251, hsa-miR-6893-3p, hsa-miR-502-5p, hsa-miR-518c-3p,
hsa-miR-506-3p, hsa-miR-1268a, hsa-miR-3148, hsa-miR-584-5p, hsa-miR-342-3p, hsa-miR-3202, hsa-miR-324-3p, hsa-miR-1299, hsa-miR-197-3p, hsa-miR-2114-3p, hsa-miR-1229-3p, hsa-miR-1471, hsa-miR-4282, hsa-miR-548t-5p, hsa-miR-4252, hsa-miR-3131, hsa-miR-1282, hsa-miR-612, hsa-miR-1224-3p, hsa-miR-642a-5p, hsa-miR-513a-3p, hsa-miR-611, hsa-miR-501-3p, hsa-miR-632, hsa-miR-615-3p,
hsa-miR-492, hsa-miR-593-3p, hsa-miR-187-3p, hsa-miR-4288
